Cell type: Endoderm cells, Heart
Species: Homo sapiens
Database: singleCellBase
Subtypes: Pan-mesendoderm
Papers: Single-Cell Transcriptomic Analysis of Cardiac Differentiation from Human PSCs Reveals HOPX-Dependent Cardiomyocyte Maturation
Tissue: Heart

Markers, PMID 30290179 (2):
FOXA2 SOX17

Markers, PMID 30290179 (1):
EOMES
